# GID complex

Organism: Homo sapiens
Source: Harmonizome dataset GO Cellular Component Annotations 2023
Set type: cellular component
Association: gene-cellular component associations from curated gene annotations
Measurement: association by literature curation

A protein complex with ubiquitin ligase activity that is involved in proteasomal degradation of fructose-1,6-bisphosphatase (FBPase) and phosphoenolpyruvate carboxykinase during the transition from gluconeogenic to glycolytic growth conditions. In S. cerevisiae, the GID (Glucose Induced degradation Deficient) complex consists of Vid30p, Rmd5p, Vid24p, Vid28p, Gid7p, Gid8p, and Fyv10p. (Gene Ontology, GO_0034657)

Genes (5):
- ARMC8 (armadillo repeat containing 8)
- MAEA (macrophage erythroblast attacher, E3 ubiquitin ligase)
- RMND5A (required for meiotic nuclear division 5 homolog A)
- RMND5B (required for meiotic nuclear division 5 homolog B)
- WDR26 (WD repeat domain 26)

Link: http://amigo.geneontology.org/amigo/term/GO:0034657
